GO term: mitochondrial ncRNA surveillance
Species: Canis lupus familiaris
Database: Gene Ontology annotations
Description: The set of processes involved in identifying and degrading defective or aberrant non-coding RNA transcripts (ncRNAs) within the mitochondrion.
Identifier: GO:0035945
Synonyms: mitochondrial aberrant ncRNA catabolic process; mitochondrial ncRNA quality control; mitochondrial non-coding RNA surveillance
Parent terms: is a mitochondrial RNA surveillance
Aspect: biological process
Evidence codes: IEA electronic annotation

Genes annotated directly (1):
- SUPV3L1 (Suv3 like RNA helicase): involved in, IEA
